Gene list: PMC10363146-41598 2023 38681 MOESM1 ESM.pdf-438-EPHA3 EPHA3
Species: Homo sapiens
Database: Enrichr library Rummagene kinases
Study: PMC10363146
Set type: gene sets mined from supplementary tables of open-access papers
Resource: https://rummagene.com/

Genes (23):
CCL4L1, WARS1, IL18R1, CCL4L2, NTF3, MTRR, FMO3, XIRP1, RND1, IL6ST, COPA, PMS1, CDKN2C, ARHGAP25, IKBIP, TRIM14, SETDB1, ELOVL5, JAML, CCL4, DDX42, CMKLR1, MAP3K13
